# GPI-linked ephrin receptor activity

Organism: Mus musculus
Source: Gene Ontology annotations
Aspect: molecular function
Evidence codes: IDA direct assay; IEA electronic annotation; IMP mutant phenotype; ISO sequence orthology; ISS sequence or structural similarity

Combining with a GPI-anchored ephrin to initiate a change in cell activity.

Genes annotated directly (8):
- Epha3 (Eph receptor A3): enables, ISS; ISO
- Epha4 (Eph receptor A4): enables, IMP PMID:17143272; IMP PMID:18094260; IEA
- Epha5 (Eph receptor A5): enables, IDA PMID:17448994; IEA
- Epha6 (Eph receptor A6): enables, IEA
- Epha7 (Eph receptor A7): enables, IDA PMID:11089974; IEA
- Epha8 (Eph receptor A8): enables, IDA PMID:11416136; IDA PMID:9053851
- Ntrk1 (neurotrophic tyrosine kinase, receptor, type 1): enables, ISO; IEA
- Ntrk3 (neurotrophic tyrosine kinase, receptor, type 3): enables, ISO; IEA

Identifier: GO:0005004
Synonyms: GPI-linked Eph receptor activity
Parent terms: is a ephrin receptor activity
